# glucose-1,6-bisphosphate synthase activity

Organism: Mus musculus
Source: Gene Ontology annotations
Aspect: molecular function
Evidence codes: IBA biological aspect of ancestor; IEA electronic annotation; ISO sequence orthology; ISS sequence or structural similarity

Catalysis of the reaction: 3-phospho-D-glyceroyl phosphate + alpha-D-glucose 1-phosphate = 3-phospho-D-glycerate + alpha-D-glucose 1,6-bisphosphate + H+.

Genes annotated directly (1):
- Pgm2l1 (phosphoglucomutase 2-like 1): enables, IEA; ISS; IBA; ISO

Identifier: GO:0047933
Parent terms: is a kinase activity; is a phosphotransferase activity, alcohol group as acceptor
